Organism: Mus musculus
Source: miEAA, miRTarBase mature

microRNAs (20):
mmu-miR-129-1-3p mmu-miR-129-2-3p mmu-miR-129-5p mmu-miR-1896 mmu-miR-199a-3p mmu-miR-199b-3p mmu-miR-201-5p mmu-miR-297b-3p mmu-miR-3064-5p mmu-miR-3085-3p mmu-miR-466a-3p mmu-miR-466d-3p mmu-miR-466e-3p mmu-miR-466n-3p mmu-miR-466q mmu-miR-467g mmu-miR-669f-3p mmu-miR-669m-3p mmu-miR-743a-3p mmu-miR-743b-3p

microRNA set: Dph6
